Disease: nephronophthisis 13
Species: Mus musculus
Database: Alliance of Genome Resources disease annotations
Description: A nephronophthisis that has material basis in homozygous or compound heterozygous mutation in the WDR19 gene on chromosome 4p14.
Identifier: DOID:0111121
Synonyms: NPHP13
Parent terms: is a nephronophthisis
Evidence codes: IEA electronic annotation

Associated genes (1):
- Wdr19 (WD repeat domain 19): implicated via orthology, IEA based on WDR19 (Hsa)
